GOCC_CHLORIDE_CHANNEL_COMPLEX
Mus musculus, MSigDB 2026.2.Mm, GO cellular component

chloride channel complex

Exact source: GO:0034707

Members (11):
Ano6 Best1 Best2 Clcn7 Gabra4 Gabrb3 Gabrg2 Glra1 Glra3 Glrb Ostm1
